# Gitelman syndrome

Organism: Xenopus tropicalis
Source: Alliance of Genome Resources disease annotations
Evidence codes: IEA electronic annotation

A renal tubular transport disease that is has material basis in mutations in genes that produce proteins involved in the kidneys' reabsorption of salt (sodium chloride or NaCl) from urine back into the bloodstream, thus impairing the kidneys' ability to reabsorb salt, leading to the loss of excess salt in the urine (salt wasting).

Associated genes (4):
- slc12a3 (solute carrier family 12 member 3): implicated via orthology, IEA based on SLC12A3 (Hsa), Slc12a3 (Mmu)
- clcnka (chloride channel protein ClC-Ka): implicated via orthology, IEA based on CLCNKB (Hsa)
- wnk4 (WNK lysine deficient protein kinase 4): implicated via orthology, IEA based on Wnk4 (Mmu)
- stk39 (serine/threonine kinase 39): implicated via orthology, IEA based on Stk39 (Mmu)

Identifier: DOID:0050450
Synonyms: familial hypokalemia hypomagnesemia; Gitelman's syndrome; GTLMNS; potassium and magnesium depletion; primary renotubular, hypokalemia-hypomagnesemia with hypocalciuria; SLC12A3-related condition
Parent terms: is a autosomal recessive disease; is a syndrome; is a renal tubular transport disease
